SKI (SKI proto-oncogene)
Homo sapiens, ChEA3 tissue library, fibroblast

Content: genes co-expressed with the factor in samples of this tissue

Co-expressed genes (300):
BCL9L, PACS1, CIC, NCOR2, WIZ, SELENON, TNRC18, ATN1, MLLT1, CDC42BPB, MGRN1, CEP170B, ABCA2, RAPGEF1, ZNF865, IQSEC1, MAPKAPK2, ARHGAP23, TIMP2, WDTC1, SCAF1, AP2A1, PRKACA, ERF, NFIX,
KIRREL1, CLSTN1, PRR12, TRIM8, PIP5K1C, MINK1, RAB11FIP3, INF2, SAMD4B, ABL1, RAB11FIP5, PLXNB2, TGFB1, MGAT4B, MEF2D, FBRS, NDST1, MYO9B, DLGAP4, GNA11, DLST, CTDNEP1, FURIN, PPP1R18, NLGN2,
HSPG2, ZMIZ2, CIZ1, SYDE1, TFE3, SRC, PIEZO1, LRP1, PLXND1, NFE2L1, POLR2A, SEC16A, ZMIZ1, PPDPF, PLEKHM2, RIN3, MAP7D1, ARHGDIA, TNS1, ZDHHC8, RIPOR1, WASF2, SORBS3, GNB1, INTS1,
BTBD2, PLXNA1, PPP1R9B, ZFAND3, LRP10, HNRNPUL2-BSCL2, ANKRD52, KLF16, PPP6R1, TTYH3, CARM1, AP2A2, BAHCC1, GNA12, FKBP10, SLC9A1, HDAC7, MAP4, GNAI2, ULK1, LAMP1, SRCAP, GRINA, MYO1C, TESK1,
ATXN2L, REXO1, NUCB1, RASA3, MPRIP, CNOT12, LTBP3, PLEC, CTIF, RXRA, GNB2, DVL3, BACE1, NIBAN2, MRC2, TBC1D9B, PLBD2, COL6A2, TRAF7, CYTH3, RARA, CLIP2, ARHGAP35, GLIS2, MARK4,
VASN, ZC3H7B, USF2, PRRC2A, TLN1, RAI1, CDC42EP1, CTSZ, ATP2A2, KMT2B, FSCN1, MAST2, DAB2IP, GPR107, RAVER1, UBTF, MMP14, ABR, SLC38A10, ATXN7L3, LASP1, PPARD, CSNK1G2, RRBP1, EHD2,
PRKCSH, SBNO2, ZDHHC5, TMEM184B, CTDSP1, PIK3R2, DLG4, SSC5D, ACTN4, CTDSP2, COL1A1, ERGIC1, COL6A1, CD81, ZNF358, EHBP1L1, RERE, ZNF598, SIRPA, CUEDC1, PPP1R12C, NELFB, EVC, ATP8B2, MEGF8,
UPF1, YAP1, PCDHGC3, ADGRA2, FLNA, CLPTM1, EML3, SCARF2, NUMBL, DGKZ, SLC2A4RG, MARVELD1, PCNX3, MTA1, LAMB2, LMF2, PTPN23, ZYX, KANK2, ARHGEF11, PKD1, ZBTB47, SH3PXD2B, GSK3A, PTPN21,
EMILIN1, TMEM250, CAMTA2, NSMF, ANAPC2, GALNT2, PNPLA6, RPTOR, UBXN6, FLNC, DNAJB2, ELK1, COL5A1, SF1, NACC1, PEA15, BGN, POFUT2, FAM20C, SCRIB, GPC1, SZRD1, HIRA, LENG8, RAB35,
AC138969.4, CHPF2, RP11-1212A22.1, TSC22D4, APP, DAG1, EPN1, BAG6, ZNF777, DVL1, OSBPL5, INPPL1, VAV2, TNK2, PTMS, TGOLN2, PDGFRB, SYMPK, PABPC4, KDM2A, CD248, SRRM2, MAN2B1, CHPF, TMEM259,
ADD1, SH3BP5L, TRAM2, GANAB, STIM1, MMP2, LZTS2, CYB5R3, LOXL1, HNRNPUL1, RAB5C, ELF4, DIRAS1, KMT2D, TBKBP1, CNOT3, MTSS2, ARHGEF40, TLE5, CMIP, MYOF, WIPF1, LIMK1, RP11-958N24.1, SLC41A1,
FN1, TRRAP, ZBTB4, SUPT6H, LRFN4, SLC4A2, AEBP1, RGP1, ZBTB7B, GAS2L1, ATRN, SYVN1, CD99L2, MED25, FAM120A, ADAMTS2, CRTC2, FZR1, ZNF592, NFIC, FGFRL1, PXN, AKT1, MYH9, MAN2B2
